# autosomal dominant Emery-Dreifuss muscular dystrophy 4

Organism: Danio rerio
Source: Alliance of Genome Resources disease annotations
Evidence codes: IEA electronic annotation

An Emery-Dreifuss muscular dystrophy that has material basis in an autosomal dominant mutation of the SYNE1 gene on chromosome 6q25.2.

Associated genes (2):
- syne1a (spectrin repeat containing, nuclear envelope 1a): implicated via orthology, IEA based on SYNE1 (Hsa), Syne1 (Mmu)
- syne1b (spectrin repeat containing, nuclear envelope 1b): implicated via orthology, IEA based on SYNE1 (Hsa), Syne1 (Mmu)

Identifier: DOID:0070249
Synonyms: EDMD4; Emery-Dreifuss muscular dystrophy 4; Emery-Dreifuss muscular dystrophy 4 with variable features
Parent terms: is a autosomal dominant disease; is a Emery-Dreifuss muscular dystrophy
